Organism: Homo sapiens
Source: Gene Ontology annotations
Aspect: biological process
Evidence codes: IMP mutant phenotype

Genes annotated directly (1):
- HNF4A (hepatocyte nuclear factor 4 alpha): involved in, IMP PMID:17827783

GO term: positive regulation of ornithine catabolic process
Any process that activates or increases the frequency, rate or extent of ornithine catabolic process.
Identifier: GO:1903268
Synonyms: positive regulation of ornithine breakdown; positive regulation of ornithine catabolism; positive regulation of ornithine degradation; up regulation of ornithine breakdown; up regulation of ornithine catabolic process; up regulation of ornithine catabolism
Parent terms: is a positive regulation of catabolic process; is a positive regulation of amino acid metabolic process; is a positive regulation of small molecule metabolic process; is a regulation of ornithine catabolic process
Regulates: positively regulates L-ornithine catabolic process
